resistance to tunicamycin (part 2 of 2)
Schizosaccharomyces pombe, PomBase single-locus phenotype annotations

An increased chemical resistance phenotype observed in the vegetative growth phase of the life cycle in which cells grow in the presence of a higher concentration of tunicamycin than normal.

Identifier: FYPO:0001034
Synonyms: resistance to tunicamycin during vegetative growth; resistant to TM; resistant to tunicamycin
Parent terms: is a increased resistance to chemical during vegetative growth

Genes whose perturbation gives this phenotype, continued:
- SPOM_SPAC4G9.19: SPAC4G9.19delta (deletion, cell growth assay) PMID:37787768
- mal3: mal3delta (deletion, cell growth assay) PMID:37787768
- gsk31: gsk31delta (deletion, cell growth assay) PMID:37787768
- cbh1: cbh1delta (deletion, cell growth assay) PMID:37787768
- rpl902: rpl902delta (deletion, cell growth assay) PMID:28945192
- adn3: adn3delta (deletion, cell growth assay) PMID:28945192; adn3delta (deletion, cell growth assay) PMID:37787768
- cis4: cis4delta (deletion, cell growth assay) PMID:37787768
- pek1: pek1delta (deletion, cell growth assay) PMID:34984977
- str1: str1delta (deletion, cell growth assay) PMID:37787768
- SPOM_SPCC663.18: SPCC663.18delta (deletion, cell growth assay) PMID:37787768
- wtf21: wtf21delta (deletion, cell growth assay) PMID:37787768
- SPOM_SPAC23D3.13C: mon2delta (deletion, cell growth assay) PMID:37787768
- puf4: puf4delta (deletion, cell growth assay) PMID:37787768
- SPOM_SPCC663.09C: SPCC663.09cdelta (deletion, cell growth assay) PMID:37787768
- pof2 (F-box protein Pof2): pof2delta (deletion, cell growth assay) PMID:37787768
- ysp2: ysp2delta (deletion, cell growth assay) PMID:37787768
- puf6: puf6delta (deletion, cell growth assay) PMID:37787768
- ubi1: ubi1delta (deletion, cell growth assay) PMID:37787768
- ssn6: ssn6delta (deletion, cell growth assay) PMID:37787768
- cox12: cox12delta (deletion, cell growth assay) PMID:37787768
- cox13: cox13delta (deletion, cell growth assay) PMID:37787768
- nup132: nup132delta (deletion, cell growth assay) PMID:37787768
- rpn1302 (19S proteasome regulatory subunit rpn1302): rpn1302delta (deletion, cell growth assay) PMID:37787768
- ofd2: ofd2delta (deletion, cell growth assay) PMID:37787768
- gto2: gto2delta (deletion, cell growth assay) PMID:28945192
- adn2: adn2delta (deletion, cell growth assay) PMID:37787768
- lon1: lon1delta (deletion, cell growth assay) PMID:28945192; lon1delta (deletion, cell growth assay) PMID:37787768
- rpl401: rpl401delta (deletion, cell growth assay) PMID:37787768
- imt1 (inositol phosphorylceramide mannosyltransferase activity Imt1): imt1delta (deletion, cell growth assay) PMID:37787768
- rpl901: rpl901delta (deletion, cell growth assay) PMID:37787768
- sip1: sip1delta (deletion, cell growth assay) PMID:37787768
- lag1: lag1delta (deletion, cell growth assay) PMID:37787768
- rpl2801: rpl2801delta (deletion, cell growth assay) PMID:37787768
- nsk1: nsk1delta (deletion, cell growth assay) PMID:37787768
- rpl1702: rpl1702delta (deletion, cell growth assay) PMID:37787768
- rtn1: rtn1delta (deletion, cell growth assay) PMID:28945192; rtn1delta (deletion, cell growth assay) PMID:37787768
- arf6 (ADP-ribosylation factor-like protein Arf6): arf6delta (deletion, cell growth assay) PMID:37787768
- ccq1: ccq1delta (deletion, cell growth assay) PMID:37787768
- mug111: mug111delta (deletion, cell growth assay) PMID:37787768
- rpl3202: rpl3202delta (deletion, cell viability assay) PMID:34984977; rpl3202delta (deletion, cell growth assay) PMID:37787768
- tom7: tom7delta (deletion, cell growth assay) PMID:37787768
- eaf1: eaf1delta (deletion, cell growth assay) PMID:37787768
- amk2: amk2delta (deletion, cell growth assay) PMID:37787768
- mug5: mug5delta (deletion, cell growth assay) PMID:28945192
- SPOM_SPCC825.01: SPCC825.01delta (deletion, cell growth assay) PMID:37787768
- atg2: atg2delta (deletion, cell viability assay) PMID:34984977
- naa30 (NatC N-acetyltransferase complex catalytic subunit Naa30): naa30delta (deletion, cell growth assay) PMID:37787768
- bud20: bud20delta (deletion, cell growth assay) PMID:37787768
- spo6: spo6delta (deletion, cell growth assay) PMID:37787768
- pdc2 (topoisomerase II-associated deadenylation-dependent mRNA-decapping factor): pdc2delta (deletion, cell growth assay) PMID:37787768
- glt1: glt1delta (deletion, cell growth assay) PMID:37787768
- toc1: toc1delta (deletion, cell growth assay) PMID:37787768
- rad50: rad50delta (deletion, cell growth assay) PMID:37787768
- pac4: pac4delta (deletion, cell growth assay) PMID:37787768
- rps1602: rps1602delta (deletion, cell growth assay) PMID:37787768
- rpl502: rpl502delta (deletion, cell growth assay) PMID:37787768
- tfs1: tfs1delta (deletion, cell growth assay) PMID:37787768
- pun1: pun1delta (deletion, cell growth assay) PMID:37787768
- SPOM_SPBC3E7.07C: SPBC3E7.07cdelta (deletion, cell viability assay) PMID:34984977
- ctu2 (cytosolic thiouridylase subunit Ctu2): ctu2delta (deletion, cell growth assay) PMID:28945192; ctu2delta (deletion, cell growth assay) PMID:37787768
- SPOM_SPAC1F12.06C: SPAC1F12.06cdelta (deletion, cell growth assay) PMID:37787768
- SPOM_SPBC1921.04C: SPBC1921.04cdelta (deletion, cell growth assay) PMID:37787768
- hht1: hht1delta (deletion, cell growth assay) PMID:37787768
- fit1: fit1delta (deletion, cell growth assay) PMID:37787768
- cti6 (Rpd3L histone deacetylase complex PHD finger subunit Cti6): cti6delta (deletion, cell growth assay) PMID:37787768
- ymr1 (myotubularin family phosphatidylinositol-3-phosphatase): ymr1delta (deletion, cell growth assay) PMID:37787768
- wtf10: wtf10delta (deletion, cell growth assay) PMID:28945192
- aph1: aph1delta (deletion, cell growth assay) PMID:28945192
- tea2: tea2delta (deletion, cell growth assay) PMID:37787768
- vps24: vps24delta (deletion, cell growth assay) PMID:37787768
- SPOM_SPBC8E4.05C: SPBC8E4.05cdelta (deletion, cell growth assay) PMID:37787768
- gst3: gst3delta (deletion, cell growth assay) PMID:37787768
- rpl1601: rpl1601delta (deletion, cell growth assay) PMID:37787768
- ste20: ste20delta (deletion, cell growth assay) PMID:37787768
- hit1: hit1delta (deletion, cell growth assay) PMID:37787768
- iph1: iph1delta (deletion, cell growth assay) PMID:28945192
- ubp11: ubp11delta (deletion, cell growth assay) PMID:37787768
- wis1 (mitogen-activated protein kinase kinase Wis1): wis1delta (deletion, cell viability assay) PMID:34984977
- SPOM_SPBC12C2.01C: SPBC12C2.01cdelta (deletion, cell growth assay) PMID:37787768
- SPOM_SPCC191.01: SPCC191.01delta (deletion, cell growth assay) PMID:37787768
- dhx29: dhx29delta (deletion, cell growth assay) PMID:28945192
- rpl3601: rpl3601delta (deletion, cell growth assay) PMID:37787768
- cdr1: cdr1delta (deletion, cell growth assay) PMID:37787768
- mix23: mix23delta (deletion, cell growth assay) PMID:34984977
- rpp102: rpp102delta (deletion, cell growth assay) PMID:37787768
- ubp6: ubp6delta (deletion, cell growth assay) PMID:37787768
- mcp4: mcp4delta (deletion, cell growth assay) PMID:37787768
- rps801 (40S ribosomal protein eS8): rps801delta (deletion, cell growth assay) PMID:37787768
- mrt4: mrt4delta (deletion, cell growth assay) PMID:37787768
- uro1: uro1delta (deletion, cell growth assay) PMID:37787768
- mri1: mri1delta (deletion, cell growth assay) PMID:37787768
- SPOM_SPAC11D3.17: SPAC11D3.17delta (deletion, cell growth assay) PMID:37787768
- SPOM_SPBC8D2.16C: SPBC8D2.16cdelta (deletion, cell growth assay) PMID:37787768
- SPOM_SPBC14C8.15: SPBC14C8.15delta (deletion, cell growth assay) PMID:37787768
- knd1: knd1delta (deletion, cell growth assay) PMID:37787768
- gpl1: gpl1delta (deletion, cell growth assay) PMID:37787768
- gos1: gos1delta (deletion, cell growth assay) PMID:37787768
- pas1: pas1delta (deletion, cell growth assay) PMID:37787768
- ubi5: ubi5delta (deletion, cell growth assay) PMID:37787768
- bit61: bit61delta (deletion, cell growth assay) PMID:37787768
- doa10: doa10delta (deletion, cell growth assay) PMID:37787768
- rpl102: rpl102delta (deletion, cell growth assay) PMID:37787768
- sds23: sds23delta (deletion, cell growth assay) PMID:37787768
- SPOM_SPBC409.08: SPBC409.08delta (deletion, cell growth assay) PMID:37787768
- bub1: bub1delta (deletion, cell growth assay) PMID:37787768
- dbr1: dbr1delta (deletion, cell growth assay) PMID:28945192; dbr1delta (deletion, cell growth assay) PMID:37787768
- rad55 (DNA recombination mediator, RecA family ATPase Rad55/Rhp55): rad55delta (deletion, cell growth assay) PMID:28945192
- ppk6 (serine/threonine protein kinase Ppk6): ppk6delta (deletion, cell growth assay) PMID:37787768
- SPOM_SPBC16H5.08C: SPBC16H5.08cdelta (deletion, cell growth assay) PMID:37787768
- pol4: pol4delta (deletion, cell growth assay) PMID:28945192; pol4delta (deletion, cell growth assay) PMID:37787768
- fkh2 (DNA-binding forkhead transcription factor Fkh2): fkh2delta (deletion, cell growth assay) PMID:37787768
- dad2 (DASH complex subunit Dad2): dad2delta (deletion, cell viability assay) PMID:34984977
- pkl1: pkl1delta (deletion, cell growth assay) PMID:37787768
- atp1: atp1delta (deletion, cell growth assay) PMID:37787768
- rpl39: rpl39delta (deletion, cell growth assay) PMID:37787768
- chs1: chs1delta (deletion, cell growth assay) PMID:37787768
- cmb1: cmb1delta (deletion, cell growth assay) PMID:37787768
- zng1: zng1delta (deletion, cell growth assay) PMID:37787768
- tom6: tom6delta (deletion, cell growth assay) PMID:37787768
- tlc4: tlc4delta (deletion, cell growth assay) PMID:28945192; tlc4delta (deletion, cell growth assay) PMID:37787768
- SPOM_SPAC6G10.10C: SPAC6G10.10cdelta (deletion, cell growth assay) PMID:37787768
- SPOM_SPCC63.06: wdr89delta (deletion, cell viability assay) PMID:34984977; wdr89delta (deletion, cell growth assay) PMID:37787768
- mms2: mms2delta (deletion, cell growth assay) PMID:37787768
- SPOM_SPAC20G8.02: SPAC20G8.02delta (deletion, cell growth assay) PMID:37787768
- trx1: trx1delta (deletion, cell growth assay) PMID:37787768
- icl1 (isocitrate lyase): icl1delta (deletion, cell growth assay) PMID:37787768
- smp1: smp1delta (deletion, cell growth assay) PMID:37787768
- srp14: srp14delta (deletion, cell growth assay) PMID:37787768
- rad57: rad57delta (deletion, cell growth assay) PMID:37787768
- cki2: cki2delta (deletion, cell growth assay) PMID:37787768
- msh6: msh6delta (deletion, cell growth assay) PMID:37787768
- imt3: imt3delta (deletion, cell growth assay) PMID:37787768
- SPOM_SPAC3F10.12C: SPAC3F10.12cdelta (deletion, cell growth assay) PMID:37787768
- cfr1: cfr1delta (deletion, cell growth assay) PMID:37787768
- pit1: pit1delta (deletion, cell growth assay) PMID:37787768
- SPOM_SPCC1672.09: SPCC1672.09delta (deletion, cell growth assay) PMID:37787768
- trm9: trm9delta (deletion, cell growth assay) PMID:37787768
- rpa12: rpa12delta (deletion, cell growth assay) PMID:37787768
- abz2: abz2delta (deletion, cell growth assay) PMID:37787768
- ppm2: ppm2delta (deletion, cell growth assay) PMID:37787768
- mmb1: mmb1delta (deletion, cell growth assay) PMID:37787768
- gef2 (RhoGEF Gef2): gef2delta (deletion, cell growth assay) PMID:37787768
- elp6: elp6delta (deletion, cell viability assay) PMID:34984977
- rpl1701: rpl1701delta (deletion, cell growth assay) PMID:37787768
- rho5: rho5delta (deletion, cell growth assay) PMID:37787768
- dcd1: dcd1delta (deletion, cell growth assay) PMID:37787768
- snx41: snx41delta (deletion, cell growth assay) PMID:37787768
- rhp7 (DNA repair protein): rhp7delta (deletion, cell growth assay) PMID:28945192
- siw14: siw14delta (deletion, cell growth assay) PMID:37787768
- abc1: abc1delta (deletion, cell growth assay) PMID:37787768
- apq12: apq12delta (deletion, cell growth assay) PMID:37787768
- SPOM_SPAC12G12.16C: SPAC12G12.16cdelta (deletion, cell growth assay) PMID:37787768
- srs2: srs2delta (deletion, cell growth assay) PMID:37787768
- crn1: crn1delta (deletion, cell growth assay) PMID:37787768
- ten1 (telomere cap complex subunit Ten1): ten1delta (deletion, cell growth assay) PMID:37787768
- ppk27: ppk27delta (deletion, cell growth assay) PMID:37787768
- gst1: gst1delta (deletion, cell growth assay) PMID:37787768
- SPOM_SPBC405.02C (uncharacterized protein): SPBC405.02cdelta (deletion, cell growth assay) PMID:37787768
- rps1801: rps1801delta (deletion, cell growth assay) PMID:37787768
- ncRNA.1343: ncRNA-1343delta (deletion, cell growth assay) PMID:34984977
- ubi2: ubi2delta (deletion, cell growth assay) PMID:37787768
- rps002: rps002delta (deletion, cell growth assay) PMID:37787768
- ade7: ade7delta (deletion, cell growth assay) PMID:37787768
- rcm1: rcm1delta (deletion, cell growth assay) PMID:28945192
- uch1: uch1delta (deletion, cell growth assay) PMID:37787768
- mpa1: mpa1delta (deletion, cell growth assay) PMID:34984977
- pan1: pan1delta (deletion, cell growth assay) PMID:37787768
- nud3: nud3delta (deletion, cell growth assay) PMID:37787768
- shk2: shk2delta (deletion, cell growth assay) PMID:37787768
- nup61: nup61delta (deletion, cell growth assay) PMID:37787768
- gpt2: alg7+ (wild_type, Overexpression, cell growth assay) PMID:9455919; alg7+ (wild_type, Overexpression, cell growth assay) PMID:7893167
- sdh1: sdh1delta (deletion, cell growth assay) PMID:37787768
- duf8901: duf8901delta (deletion, cell growth assay) PMID:34984977
- dip1: dip1delta (deletion, cell growth assay) PMID:37787768
- cbp3: cbp3delta (deletion, cell growth assay) PMID:37787768
- urg1: urg1delta (deletion, cell growth assay) PMID:37787768
- tos4: tos4delta (deletion, cell growth assay) PMID:37787768
- cox20: cox20delta (deletion, cell growth assay) PMID:37787768
- spn1: spn1delta (deletion, cell growth assay) PMID:37787768
- bgs4 (cell wall and secondary septum 1,6 branched 1,3-beta-glucan synthase catalytic subunit Bgs4): bgs4delta (deletion, cell growth assay) PMID:28945192
- gyp2: gyp2delta (deletion, cell growth assay) PMID:28945192
- cip2: cip2delta (deletion, cell growth assay) PMID:37787768
- oca2: oca2delta (deletion, cell growth assay) PMID:37787768
- naa38: naa38delta (deletion, cell growth assay) PMID:37787768
- bot1: bot1delta (deletion, cell viability assay) PMID:34984977; bot1delta (deletion, cell growth assay) PMID:37787768
- scp1: scp1delta (deletion, cell growth assay) PMID:37787768
- SPOM_SPCC794.06: SPCC794.06delta (deletion, cell growth assay) PMID:37787768
- SPOM_SPAC869.03C: SPAC869.03cdelta (deletion, cell growth assay) PMID:37787768
- rsv1 (DNA-binding transcription repressor Rsv1): rsv1delta (deletion, cell growth assay) PMID:28945192
- vms1: vms1delta (deletion, cell growth assay) PMID:37787768
- clr1: clr1delta (deletion, cell growth assay) PMID:37787768
- his4: his4delta (deletion, cell growth assay) PMID:37787768
- SPOM_SPBC887.17: SPBC887.17delta (deletion, cell growth assay) PMID:37787768
- apl2 (AP-1 adaptor complex beta subunit Apl2): apl2delta (deletion, cell growth assay) PMID:28945192
- rpl2002: rpl2002delta (deletion, cell growth assay) PMID:37787768
- syj1: syj1delta (deletion, cell growth assay) PMID:37787768
- pus1 (tRNA/U2 snRNA pseudouridine synthase Lsp1): pus1delta (deletion, cell growth assay) PMID:37787768
- fbh1: fbh1delta (deletion, cell growth assay) PMID:37787768
- fzo1: fzo1delta (deletion, cell growth assay) PMID:37787768
- bqt4: bqt4delta (deletion, cell growth assay) PMID:37787768
- hac1: hac1delta (deletion, cell growth assay) PMID:37787768
- iss10: iss10delta (deletion, cell growth assay) PMID:37787768
- SPOM_SPAC4A8.14: SPAC4A8.14delta (deletion, cell growth assay) PMID:37787768
- srm1: srm1delta (deletion, cell growth assay) PMID:37787768
- SPOM_SPCC1259.16: SPCC1259.16delta (deletion, cell growth assay) PMID:37787768
- coq10: coq10delta (deletion, cell growth assay) PMID:37787768
- erg32: erg32delta (deletion, cell growth assay) PMID:37787768
- pnu1: pnu1delta (deletion, cell growth assay) PMID:37787768
- rgp1: rgp1delta (deletion, cell growth assay) PMID:37787768
- dbl2 (DNA recombination protein Dbl2): dbl2delta (deletion, cell viability assay) PMID:34984977; dbl2delta (deletion, cell growth assay) PMID:37787768
- SPOM_SPAC22F8.03C (uncharacterized protein): SPAC22F8.03cdelta (deletion, cell growth assay) PMID:37787768
- ada1: ada1delta (deletion, cell growth assay) PMID:37787768
- SPOM_SPCC417.11C: SPCC417.11cdelta (deletion, cell growth assay) PMID:37787768
- SPOM_SPCC18.10: SPCC18.10delta (deletion, cell growth assay) PMID:37787768
- atp4: atp4delta (deletion, cell growth assay) PMID:37787768
- coa6: coa6delta (deletion, cell growth assay) PMID:37787768
- pdr16: pdr16delta (deletion, cell growth assay) PMID:37787768
- nup37: nup37delta (deletion, cell growth assay) PMID:37787768
- rkr1: rkr1delta (deletion, cell growth assay) PMID:37787768
- tht1: tht1delta (deletion, cell growth assay) PMID:37787768
- exo2: exo2delta (deletion, cell growth assay) PMID:28945192; exo2delta (deletion, cell growth assay) PMID:37787768
- hfl1 (transporter Hfl1): hfl1delta (deletion, cell growth assay) PMID:37787768
- SPOM_SPAC694.02: SPAC694.02delta (deletion, cell growth assay) PMID:34984977; SPAC694.02delta (deletion, cell growth assay) PMID:37787768
- rpl35A02: rpl35A02delta (deletion, cell growth assay) PMID:37787768
- gpc1: gpc1delta (deletion, cell growth assay) PMID:37787768
- ppr2: ppr2delta (deletion, cell growth assay) PMID:37787768
- SPOM_SPAC3C7.04: SPAC3C7.04delta (deletion, cell growth assay) PMID:37787768
- qtr1: qtr1delta (deletion, cell growth assay) PMID:37787768
- cmt1: cmt1delta (deletion, cell growth assay) PMID:37787768
- tcd1: tcd1delta (deletion, cell growth assay) PMID:37787768
- yta12: yta12delta (deletion, cell growth assay) PMID:37787768
- epr1 (ATPase co-chaperone protein): epr1delta (deletion, cell growth assay) PMID:37787768
- rpl2802: rpl2802delta (deletion, cell growth assay) PMID:37787768
- rps502: rps502delta (deletion, cell growth assay) PMID:37787768
- nop52: nop52delta (deletion, cell growth assay) PMID:37787768
- SPOM_SPAC25B8.11: SPAC25B8.11delta (deletion, cell growth assay) PMID:28945192
- emi5: sdh5delta (deletion, cell growth assay) PMID:37787768
- trp663: trp663delta (deletion, cell growth assay) PMID:37787768
- rps1401 (40S ribosomal protein uS11): rps1401delta (deletion, cell growth assay) PMID:37787768
- erg2: erg2delta (deletion, cell growth assay) PMID:37787768
- SPOM_SPAC227.17C: rea1delta (deletion, cell viability assay) PMID:34984977
- isp6: isp6delta (deletion, cell growth assay) PMID:37787768
- red1: red1delta (deletion, cell growth assay) PMID:37787768
- tsr401: tsr401delta (deletion, cell growth assay) PMID:37787768
- snd1 (tudor domain and nuclease, Snd1): snd1delta (deletion, cell growth assay) PMID:37787768
- aca1 (L-azetidine-2-carboxylic acid acetyltransferase Aca1): aca1delta (deletion, cell growth assay) PMID:34984977
- rps2802: rps2802delta (deletion, cell growth assay) PMID:37787768
- swi3: swi3delta (deletion, cell growth assay) PMID:37787768
- adg2: adg2delta (deletion, cell growth assay) PMID:37787768
- rpp203: rpp203delta (deletion, cell growth assay) PMID:37787768
- mug4 (protein mug4): mug4delta (deletion, cell growth assay) PMID:28945192; mug4delta (deletion, cell growth assay) PMID:37787768
- vhc1: vhc1delta (deletion, cell growth assay) PMID:37787768
- gms1: gms1delta (deletion, cell growth assay) PMID:37787768
- med13: med13delta (deletion, cell growth assay) PMID:37787768
- yox1: yox1delta (deletion, cell growth assay) PMID:37787768
- erg5: erg5delta (deletion, cell growth assay) PMID:37787768
- frp2: frp2delta (deletion, cell growth assay) PMID:37787768
- ppk38: ppk38delta (deletion, cell growth assay) PMID:28945192; ppk38delta (deletion, cell growth assay) PMID:37787768
- rpl3002: rpl3002delta (deletion, cell growth assay) PMID:37787768
- SPOM_SPBC19G7.18C: mrx17delta (deletion, cell growth assay) PMID:37787768
- rpn10 (proteasome regulatory particle base subunit RPN10): rpn10delta (deletion, cell growth assay) PMID:37787768
- mex67 (nucleoporin Mex67): mex67delta (deletion, cell growth assay) PMID:37787768
- SPOM_SPBC1604.12: SPBC1604.12delta (deletion, cell growth assay) PMID:37787768
- mud1: mud1delta (deletion, cell growth assay) PMID:37787768
- pre6: pre6delta (deletion, cell growth assay) PMID:37787768
- aip1: aip1delta (deletion, cell growth assay) PMID:37787768
- ies2: ies2delta (deletion, cell growth assay) PMID:28945192; ies2delta (deletion, cell growth assay) PMID:37787768
- rps2202: rps2202delta (deletion, cell growth assay) PMID:28945192; rps2202delta (deletion, cell growth assay) PMID:37787768
- amo1: amo1delta (deletion, cell growth assay) PMID:37787768
- mpp6: mpp6delta (deletion, cell growth assay) PMID:37787768
- res2: res2delta (deletion, cell growth assay) PMID:37787768
- omh6: omh6delta (deletion, cell growth assay) PMID:28945192
- git3: git3delta (deletion, cell growth assay) PMID:37787768
- moe1: moe1delta (deletion, cell viability assay) PMID:34984977
- erg4: erg4delta (deletion, cell growth assay) PMID:37787768
- atb2: atb2delta (deletion, cell growth assay) PMID:37787768
- mug150: mug150delta (deletion, cell growth assay) PMID:37787768
- SPOM_SPNCRNA.87: SPNCRNA.87delta (deletion, cell growth assay) PMID:34984977
- hsp3105: hsp3105delta (deletion, cell growth assay) PMID:37787768
- gcn1 (translation initiation regulator Gcn1): gcn1delta (deletion, cell growth assay) PMID:37787768
- tea1: tea1delta (deletion, cell growth assay) PMID:37787768
- isp7: isp7delta (deletion, cell growth assay) PMID:37787768
- fhl1: fhl1delta (deletion, cell growth assay) PMID:28945192; fhl1delta (deletion, cell growth assay) PMID:37787768
- bun62: bun62delta (deletion, cell growth assay) PMID:37787768
- tif452: tif452delta (deletion, cell growth assay) PMID:37787768
- mnh1: mnh1delta (deletion, cell growth assay) PMID:37787768
- crs1 (cyclin Crs1): crs1delta (deletion, cell growth assay) PMID:37787768
- rpl702: rpl702delta (deletion, cell growth assay) PMID:37787768
- tac1: tac1delta (deletion, cell growth assay) PMID:28945192; tac1delta (deletion, cell growth assay) PMID:37787768
- rpl501: rpl501delta (deletion, cell growth assay) PMID:37787768
- pfd2: pfd2delta (deletion, cell growth assay) PMID:37787768
- SPOM_SPAPB2B4.07: SPAPB2B4.07delta (deletion, cell growth assay) PMID:37787768
- sim3: sim3delta (deletion, cell growth assay) PMID:37787768
- SPOM_SPAPJ691.02 (yippee-like protein): moh1delta (deletion, cell growth assay) PMID:37787768
- mep33: mep33delta (deletion, cell growth assay) PMID:37787768
- rnc1: rnc1delta (deletion, cell growth assay) PMID:37787768
- mug98: mug98delta (deletion, cell growth assay) PMID:37787768
- apt1: apt1delta (deletion, cell growth assay) PMID:37787768
- pmc1: pmc1delta (deletion, cell growth assay) PMID:37787768
- cda1: cda1delta (deletion, cell growth assay) PMID:37787768
- SPOM_SPBC56F2.05C: SPBC56F2.05cdelta (deletion, cell growth assay) PMID:37787768
- msn5: msn5delta (deletion, cell growth assay) PMID:28945192; msn5delta (deletion, cell growth assay) PMID:37787768
- rpp103: rpp103delta (deletion, cell growth assay) PMID:37787768
- trm8: trm8delta (deletion, cell growth assay) PMID:37787768
- psy2: psy2delta (deletion, cell growth assay) PMID:28945192; psy2delta (deletion, cell growth assay) PMID:37787768
- ank1: ank1delta (deletion, cell viability assay) PMID:34984977; ank1delta (deletion, cell growth assay) PMID:37787768
- phb2: phb2delta (deletion, cell growth assay) PMID:37787768
- fnp1: fnp1delta (deletion, cell growth assay) PMID:37787768
- but1: but1delta (deletion, cell growth assay) PMID:37787768
- tri1: tri1delta (deletion, cell growth assay) PMID:37787768
- rpl2702: rpl2702delta (deletion, cell growth assay) PMID:37787768
- cyc2: cyc2delta (deletion, cell growth assay) PMID:37787768
- ser2 (phosphoserine phosphatase Ser2): ser2delta (deletion, cell growth assay) PMID:37787768
- car2: car2delta (deletion, cell growth assay) PMID:37787768
- pus3: pus3delta (deletion, cell growth assay) PMID:28945192
- plb1: plb1delta (deletion, cell growth assay) PMID:37787768
- rnh202 (ribonuclease H2 complex subunit): rnh202delta (deletion, cell growth assay) PMID:37787768
- rps1402 (40S ribosomal protein uS11): rps1402delta (deletion, cell growth assay) PMID:37787768
- pnk1: pnk1delta (deletion, cell growth assay) PMID:37787768
- SPOM_SPAP27G11.14C: SPAP27G11.14cdelta (deletion, cell growth assay) PMID:28945192
- mug178: mug178delta (deletion, cell growth assay) PMID:37787768
- ltc2: ltc2delta (deletion, cell growth assay) PMID:28945192
- rcf2: rcf2delta (deletion, cell growth assay) PMID:37787768
- SPOM_SPBPB2B2.14C: SPBPB2B2.14cdelta (deletion, cell growth assay) PMID:28945192
- met11: met11delta (deletion, cell growth assay) PMID:28945192
- dhm2: dhm2delta (deletion, cell growth assay) PMID:37787768
- mub1: mub1delta (deletion, cell growth assay) PMID:37787768
- mug151: mug151delta (deletion, cell growth assay) PMID:37787768
- ssl1: ssl1delta (deletion, cell growth assay) PMID:37787768
- SPOM_SPAC212.08C: SPAC212.08cdelta (deletion, cell growth assay) PMID:37787768
- SPOM_SPAC2H10.01: SPAC2H10.01delta (deletion, cell growth assay) PMID:37787768
- rad24: rad24delta (deletion, cell growth assay) PMID:37787768
- osh41 (oxysterol binding protein): osh41delta (deletion, cell growth assay) PMID:37787768
- ins1: ins1delta (deletion, cell growth assay) PMID:37787768
- trm61 (tRNA (m1A) methyltransferase complex catalytic subunit Trm61): trm61delta (deletion, cell growth assay) PMID:28945192
- ski3: ski3delta (deletion, cell growth assay) PMID:37787768
- acl4: acl4delta (deletion, cell growth assay) PMID:37787768
- fet4: fet4delta (deletion, cell growth assay) PMID:37787768
- hsp104: hsp104delta (deletion, cell growth assay) PMID:34984977; hsp104delta (deletion, cell viability assay) PMID:34984977
- snr1 (mitochondrial 37S ribosomal protein mS47): snr1delta (deletion, cell growth assay) PMID:37787768
- rtt109: rtt109delta (deletion, cell growth assay) PMID:37787768
- nup40: nup40delta (deletion, cell growth assay) PMID:37787768
- rps403: rps403delta (deletion, cell growth assay) PMID:37787768
- wee1: wee1delta (deletion, cell growth assay) PMID:37787768
- ftm4: ftm4delta (deletion, cell growth assay) PMID:37787768
- nup60: nup60delta (deletion, cell growth assay) PMID:37787768
- rps101: rps101delta (deletion, cell growth assay) PMID:37787768
- SPOM_SPCC1235.18: SPCC1235.18delta (deletion, cell growth assay) PMID:37787768
- rec25: rec25delta (deletion, cell growth assay) PMID:28945192
- exg3: exg3delta (deletion, cell growth assay) PMID:37787768
- shd1: shd1delta (deletion, cell growth assay) PMID:37787768
- spf31: spf31delta (deletion, cell growth assay) PMID:37787768
- sep1: sep1delta (deletion, cell growth assay) PMID:37787768
- pef1: pef1delta (deletion, cell viability assay) PMID:34984977
- SPOM_SPBC1105.01: SPBC1105.01delta (deletion, cell growth assay) PMID:28945192; SPBC1105.01delta (deletion, cell growth assay) PMID:37787768
- qcr6: qcr6delta (deletion, cell growth assay) PMID:37787768
- pxd1: pxd1delta (deletion, cell growth assay) PMID:37787768
- dsc2: dsc2delta (deletion, cell growth assay) PMID:37787768
- coq8: coq8delta (deletion, cell growth assay) PMID:37787768
- ksp1: ksp1delta (deletion, cell growth assay) PMID:34984977; ksp1delta (deletion, cell viability assay) PMID:34984977; ksp1delta (deletion, cell growth assay) PMID:37787768
- rpl2301 (60S ribosomal protein L23): rpl2301delta (deletion, cell growth assay) PMID:37787768
- ubp16 (ubiquitin hydrolase Ubp16): ubp16delta (deletion, cell growth assay) PMID:37787768
- SPOM_SPAC607.02C: SPAC607.02cdelta (deletion, cell growth assay) PMID:37787768
- asr1: asr1delta (deletion, cell growth assay) PMID:37787768
- svf2: svf2delta (deletion, cell growth assay) PMID:37787768
- exo5: exo5delta (deletion, cell growth assay) PMID:37787768
- sdh3: sdh3delta (deletion, cell growth assay) PMID:37787768
- pof14 (F-box protein Pof14): pof14delta (deletion, cell growth assay) PMID:37787768
- mni1: mni1delta (deletion, cell growth assay) PMID:28945192; mni1delta (deletion, cell growth assay) PMID:37787768
- aim41 (mitochondrial aspartyl/glutamyl-tRNA amidotransferase subunit B-related Aim41): aim41delta (deletion, cell growth assay) PMID:37787768
- elp3: elp3delta (deletion, cell viability assay) PMID:34984977
- SPOM_SPAC1952.10C: SPAC1952.10cdelta (deletion, cell growth assay) PMID:37787768
- dsc3: dsc3delta (deletion, cell growth assay) PMID:37787768
- acp1: acp1delta (deletion, cell growth assay) PMID:37787768
- meu10: meu10delta (deletion, cell growth assay) PMID:37787768
- SPOM_SPBC1604.03C: SPBC1604.03cdelta (deletion, cell growth assay) PMID:37787768
- bud6: bud6delta (deletion, cell growth assay) PMID:37787768
- vps1301: vps1301delta (deletion, cell growth assay) PMID:37787768
- aru1: aru1delta (deletion, cell growth assay) PMID:37787768
- mic26: mic26delta (deletion, cell growth assay) PMID:37787768
- nem2: nem2delta (deletion, cell growth assay) PMID:37787768
- SPOM_SPCC1494.08C: SPCC1494.08cdelta (deletion, cell growth assay) PMID:34984977
- pth1: pth1delta (deletion, cell growth assay) PMID:37787768
- dga1: dga1delta (deletion, cell growth assay) PMID:37787768
- SPOM_SPBC119.16C: den11delta (deletion, cell growth assay) PMID:28945192
- SPOM_SPBPB21E7.10: SPBPB21E7.10delta (deletion, cell growth assay) PMID:37787768
- rqt4 (transcription coactivator Rqt4): rqt4delta (deletion, cell growth assay) PMID:37787768
- ctp1: ctp1delta (deletion, cell growth assay) PMID:37787768
- hap2: hap2delta (deletion, cell growth assay) PMID:37787768
- oss1: oss1delta (deletion, cell growth assay) PMID:37787768
